Organism: Homo sapiens
Source: MSigDB 2026.2.Hs, BioCarta pathways

Members (9):
CCR5, CD247, CD28, CD3D, CD3E, CD3G, CD4, FAS, FASLG

Gene set: BIOCARTA_TCAPOPTOSIS_PATHWAY
HIV Induced T Cell Apoptosis. HIV infection is associated with immunosuppression caused by a dramatic reduction in the helper T cell population. The loss of helper T cells may be caused by HIV-induced apoptosis of both infected and uninfected helper T cells. HIV uses the CCR5 chemokine receptor as a coreceptor for macrophage cell entry and upregulates fas-ligand on these cells. CD4 on helper T cells is essential for viral cell entry and infection. Cross-linking of CD4 on the T cell surface may be involved in upregulation of Fas and sensitization of T cells to apoptosis induced by the Fas/Fas-ligand interaction.
